Organism: Homo sapiens
Source: Gene Ontology annotations
Aspect: biological process
Evidence codes: IDA direct assay; IGI genetic interaction; IMP mutant phenotype

Genes annotated directly (11):
- IL6ST (interleukin 6 cytokine family signal transducer): involved in, IDA PMID:8353278
- MIR125A (microRNA 125a): acts upstream of or within, IGI with IL6 (occurs in endothelial cell of umbilical vein) PMID:30670152
- MIR125B1 (microRNA 125b-1): involved in, IDA PMID:26455324
- MIR146A (microRNA 146a): involved in, IMP (part of cellular response to glucose stimulus; occurs in retinal blood vessel endothelial cell; has input IL6) PMID:28433754
- MIR26A1 (microRNA 26a-1): involved in, IDA PMID:23389848
- MIR98 (microRNA 98): involved in, IDA PMID:26587789; IGI with IL6 PMID:31886314
- MIR99A (microRNA 99a): involved in, IDA PMID:26455324
- MIRLET7A1 (microRNA let-7a-1): involved in, IDA PMID:19878981
- MIRLET7C (microRNA let-7c): involved in, IDA PMID:26455324
- MIRLET7E (microRNA let-7e): acts upstream of, IDA PMID:30670152 | acts upstream of or within, IGI with IL6 (occurs in endothelial cell of umbilical vein) PMID:30670152
- PTPN2 (protein tyrosine phosphatase non-receptor type 2): involved in, IMP PMID:12359225

GO term: negative regulation of interleukin-6-mediated signaling pathway
Any process that decreases the rate, frequency or extent of an interleukin-6-mediated signaling pathway.
Identifier: GO:0070104
Synonyms: negative regulation of IL-6-mediated signaling pathway; negative regulation of interleukin-6-mediated signalling pathway
Parent terms: is a negative regulation of cytokine-mediated signaling pathway; is a regulation of interleukin-6-mediated signaling pathway
Regulates: negatively regulates interleukin-6-mediated signaling pathway
